D458
Homo sapiens, Harmonizome dataset DepMap CRISPR Gene Dependency

Medulloblastoma cell line (Cancer Dependency Map)

Link: https://depmap.org/portal/cell_line/ACH-001054
Set type: cell line
Association: gene-cell line associations by sensitivity of cell line to gene knockdown
Measurement: relative cell proliferation

Genes (664):
NUDT5 NEUROD1 MAP4 COQ8A PTX4 HSPB8 LAPTM4B RNF126 NTRK3 ZSCAN16 PRL PNPO NR1D2 DCAF4 C5orf34 CHCHD6 USP22 PHC2 RHBDD2 PPP3CA NDRG4 SERPINB8 RALA ATP9B TTLL5
CUEDC1 SEC31A AK7 LOC105375355 AHCYL2 TMEM278 MAMDC4 ARRDC1 BCOR ZBTB18 CEBPG ID4 ERLEC1 LIN28B ITGA8 AEBP2 WRAP73 AGPAT1 OAS2 ZNF608 C4orf46 PCTP REN KCTD14 ADRA2A
RND2 TCEA1 FZD8 DRAM1 EREG CCSAP AGGF1 CDK8 DDR2 EVA1C ITGB1BP2 EIF4EBP1 FANCD2OS CASP14 DZIP1L BDH2 ECH1 ISM2 S100A13 TTC22 PKNOX1 LYPD3 LPCAT4 SRPK2 ZSWIM7
FLT3LG DISC1 DRC8 FRZB SALL1 KCNJ4 CLRN2 GPR88 HLA-G GPRC5C PUS10 COQ6 SH2B3 DUSP19 AP1M1 LGALS9C MADCAM1 TRIM67 MCFD2 BTN2A2 FBXO15 ATXN7 TRIP12 DLGAP5 CDH22
TBC1D31 ZNF581 TMEM115 MAD1L1 GAST SEMA3C DAG1 CEP44 SLC60A2 TMED7 UBXN4 CSTF2 ZNF550 SLC9B2 SNURF POU3F3 CCNF CNTNAP2 SLC12A1 CCDC77 GJD4 NOXA1 PCDHGA4 KRT19 ATPSCKMT
SCPEP1 CEP295 TCF25 WBP2NL TMEM14C FMO1 MBD3 LILRB3 LOX ROBO2 PRKAR2B PCDHB7 SLC10A6 WNT5B SDR16C5 TMEM35B CCDC74A ZNF263 FCRL3 FBXL5 CEP135 ADGRB1 ASB16 DIAPH2 TOLLIP
TK1 WBP1L MYDGF RDH13 MTMR4 CYBC1 TFE3 PMFBP1 HOXA6 NCDN WNT7A MCRIP2 PCDHGB3 SEBOX MTRFR SPICE1 EZH2 NPM3 PPP1R15A TMEM64 CFAP20DC INSC CCDC198 AQP8 PROB1
LYRM9 IL12B CACNA2D1 MAGEA6 SNCAIP PILRB OR2C3 AMBN GOLGA5 CFAP92 ICMT DCTD RABEPK BEND3 FAM24B NUP42 ARMH4 RBL2 ARL14 OXNAD1 ZNF277 HECTD3 OR52W1 RILPL2 GABRR2
SNX5 H1-4 GMEB2 TBXA2R RAB29 KRTAP20-2 CRAMP1 MXI1 PRRC1 RRP1B H4C1 LIMD2 COL22A1 MALSU1 MR1 BOD1L1 RAD54L ZBTB25 DUSP10 MPLKIP PCED1B ENTPD7 SVIP ITGB8 MIMS2
CAPG NCOA3 TFAP2D BAG6 KIAA0930 SFRP1 ZNF536 PTPN5 TMEM200B DPPA5 CRISPLD2 CES2 RCHY1 FIZ1 SH3GLB2 SLC2A13 CYB5R2 SSH2 PCDHA6 C11orf52 RGS8 ECEL1 GDF1 TTC14 DSP
DST PCDHA13 TMEM53 VAT1 KCNK18 CCDC9B TMEM240 PWWP2A GTPBP10 RCC2 YPEL4 SPTAN1 ARHGAP24 CDK2AP1 CRYGB DCAF16 SRD5A3 TAC3 METAP1D SLC16A1 SPMAP1 CDR2 TERF2IP PRAM1 HES3
PHKA1 KMT2E MYOZ3 LARP4B KCNJ16 ZRANB3 CCDC14 PLEKHM2 RC3H1 OR2A2 QDPR STARD13 FREM3 ZNF705B RAB39A ENPP7 SLC16A5 RASSF8 CNPY2 LRRN4CL KIF13A POGZ PLLP DTNBP1 KIF21A
OR13J1 SAMD4A PGAM2 ERMN SNX22 APEX2 ZNF622 C8G PRX PTH C5orf47 SEZ6 VWA2 NIPA2 ZFP57 FGFBP2 SPMIP6 PARP6 PLEKHN1 POLQ SERTAD3 CDKAL1 CRISP1 ZC3HAV1 KIF5B
XRCC4 APBB3 KCTD9 HELZ2 CSNK2A1 TEX101 OR56A1 PSMF1 ARHGAP21 PRR7 TRAK2 SPANXB1 PLXNA1 OXSM CEP170 AP1G1 VAPA CYB5R4 NBR1 OR2F2 BSND MCM9 PGP CCDC144A TMF1
DRC3 RBM6 HADHB ZNF511 GAL3ST1 ADAMTSL5 FSCN3 FLRT1 RNASEH2A AASDHPPT PDGFRL PITPNC1 CIMAP2 LCT RGS2 MKRN2 DBNDD1 HMCES NPR1 CAPRIN1 CASP4 SLC30A9 FLYWCH1 NAT9 TTC21B
ATM COMMD5 MIER2 ATP1A3 OR2G6 C21orf58 OR51I2 PRR29 TYW3 SPG11 PIGY SCO1 CPSF4L RNF214 RNASEH2C FAF1 MAF1 NES DUS1L CENPV ZNF512B CENPX CFAP263 EMX1 SAFB
SEMA5B FURIN ZNF768 PRR14L CAMKMT TCIRG1 TMEM44 IER3IP1 PXDC1 CYLD NEK8 MSRB2 P2RX7 COA1 TYSND1 NANOS2 SRI PDE6C SMIM3 SLC29A1 DOT1L ARSI DHRS7B SHMT1 CHRNG
ENOX2 CPD TRIP11 EMP2 ARF6 REXO2 CLN5 EVX1 PPM1D PCM1 UBN2 DGLUCY AMPD1 TRMT10A LRRC73 TMBIM4 ANKS1A EFNA3 CIP2A CD58 PSKH2 CTBP2 MTERF3 GLIS2 SNX18
EPHA1 NONO USP30 FAM25A FSTL5 ABHD12B DGKE ABLIM2 BCLAF3 APOA2 C4orf33 PAGE4 PRRC2B SCAF8 KCND3 ZEB1 ABHD11 ARHGAP9 SLC6A20 MAP7D3 COA3 PDIA4 ENOSF1 PEX39 OR51B4
IFRD2 PIN4 STEAP3 VGLL2 TCHH BDH1 GPR173 PLEKHM1 OR2B6 CPEB1 RHOD KCNJ2 ATP1B3 EEF1AKMT2 AKIP1 RNF181 SRM NBL1 WDSUB1 CUL4A TMEM120B EIF4E3 TMEM25 PCGF3 BCAS3
GEN1 MLIP IGF1R OTUD5 SH2B1 COG7 KRTAP5-10 CADPS LRRC37B SLITRK5 NDEL1 HTN3 RFX5 KCNJ11 GPR135 ZSWIM6 TDP2 MAFG NMNAT1 FAM110A POC1A SUPT20H DCPS PPM1J SDHA
ZW10 HK2 GGA2 PBRM1 OR2T8 TTC39A OGA C8orf58 CHURC1 AMIGO2 COX18 NCOR1 CTDSP2 XRCC1 DES ANKRD33B CEP63 FBXL22 KRTAP19-1 KIAA2013 CARS2 MRPS15 PECR BMF MKS1
ZNF503 UBE2Q2 PCDHB2 UCHL3 USH1G ZNF180 TROAP CDIN1 ADCY6 MCIDAS SOX15 SERTAD2 RBM33 NOA1 ARHGDIA PPP4R3B NUP188 PPP4R3A PNMA1 FANCF MAFF CRYGD KHDC4 OR1J1 FAM186B
TRMT1 UCHL5 CAMLG ZNF22 TSPAN2 ASPHD1 CORO6 ACTL7A CADM1 MARCHF1 COL27A1 PTP4A2 H2BW1 HSF5 SPSB1 GREM1 LAP3 CFAP418 MEAK7 CFAP91 LIN37 SMG8 CRTAP BMI1 USP24
LRGUK ZC3HAV1L CACYBP MGMT AGA GATAD2A GFUS ADAMTS14 FABP7 C2CD4C ARHGEF37 PALM3 ADGRE2 CCNJ RHOXF2B GTPBP8 ALMS1 CCNL2 OR2J2 TSNAXIP1 ASF1A GPC6 COL8A1 HEMK2 ANKRD16
KNTC1 MRPL1 ELK1 PIGB ZNF282 CIPC HRK STK25 BRD7 KHK TMEM128 C9orf85 SPATA9 RASGRF2 LARP1 PUM2 ADGRV1 MARCHF6 LIG1 PCDH9 MXRA7 ADM APBA2 IAH1 RNASEH2B
SPI1 CDKL4 COG6 UNC45A P2RX2 STAG2 MARCKS MRM2 PODXL SLC16A3 GET4 PTGS1 TPGS1 TP53I3
